nucleic acid metabolic process (GO:0090304)
Caenorhabditis elegans, WormEnrichr library GO Biological Process 2018

Set type: genes annotated to a Gene Ontology biological process

Genes (17):
crn-4 smrc-1 lsm-1 cdd-1 M02B7.2 dna-2 eri-1 R02D3.8 lsm-8 thk-1 rad-50 wrn-1 glh-2 glh-1 casc-3 parn-1 ire-1
